microRNA set: IGHVII-28-1
Species: Homo sapiens
Database: miEAA, NPInter mature

microRNAs (2):
- hsa-miR-152-3p
- hsa-miR-34c-5p
